KYSE-30_cell
Homo sapiens, Enrichr library Jensen TISSUES

Set type: genes or proteins expressed in a tissue or cell type
Resource: http://tissues.jensenlab.org/

Genes (9):
BDH2, DACT2, GFOD3P, HSA-MIR-181D-5P, HSA-MIR-367-3P, HSA-MIR-92B-3P, MMP21, MMP23B, TLE2
